Disease: Alazami-Yuan Syndrome
Species: Homo sapiens
Database: Rat Genome Database disease ontology annotations
Identifier: DOID:9004446
Synonyms: ALYUS; TAF6-RELATED CONDITION
Parent terms: is a intellectual disability; is a cryptorchidism; is a syndrome; is a strabismus; is a Muscle Hypotonia; is a Psychomotor Disorders; is a Craniofacial Abnormalities
Evidence codes: IAGP association of genotype and phenotype

Genes annotated directly (1):
- TAF6 (TATA-box binding protein associated factor 6): IAGP from ClinVar; IAGP from OMIM; IAGP from ClinVar PMID:11295558; 2 more
